GPSM2 (Homo sapiens): relations recorded in curated interaction databases

GPSM2 interacts with AASDH (IntAct/BioGRID) [PMID 26496610]; AGR2 (BioGRID) [PMID 20888340]; ARHGEF40 (IntAct/BioGRID) [PMID 32296183]; CALD1 (IntAct/BioGRID) [PMID 26496610]; CPSF1 (HPRD) [PMID 17289029]; CTNNB1 (HPRD) [PMID 17289029]; DLG4 (IntAct/BioGRID) [PMID 21653829]; DNAJB4 (HPRD) [PMID 17289029]; ECT2 (IntAct/BioGRID) [PMID 26496610]; FXR1 (IntAct/BioGRID) [PMID 21653829]; FXR2 (IntAct/BioGRID) [PMID 21653829]; GAS2L1 (IntAct/BioGRID) [PMID 32296183]; GEMIN6 (IntAct/BioGRID) [PMID 26496610]; GLIS2 (IntAct/BioGRID/HPRD) [PMID 17289029]; GNAI1 (BIND/IntAct/HPRD) [PMID 15537540]; GNAI2 (DIP/BioGRID/HPRD) [PMID 7589456, 8973305, 12748287]; GNAI3 (IntAct/BioGRID/HPRD) [PMID 12925752, 32296183]; GNAO1 (HPRD) [PMID 12925752]; GTF3C2 (IntAct/BioGRID) [PMID 26496610]; HRAS (BioGRID/HPRD) [PMID 12748287, 30639242]; INSC (IntAct/BioGRID/HPRD) [PMID 16458856, 32296183, 33961781]; LRRC8E (IntAct/BioGRID) [PMID 32296183]; LSM11 (IntAct/BioGRID) [PMID 26496610]; NRIP1 (IntAct) [PMID 35914814]; NUMA1 (BIND/IntAct/BioGRID/HPRD) [PMID 11781568, 15537540].
GPSM2 interacts with PABPC4L (IntAct/BioGRID) [PMID 26496610]; PRKN (BioGRID) [PMID 35256949]; RBFOX2 (HPRD) [PMID 17289029]; TCEAL1 (BioGRID) [PMID 33961781]; TRIM25 (BioGRID) [PMID 29117863]; TTF1 (IntAct/BioGRID) [PMID 26496610]; U2AF2 (HPRD) [PMID 17289029]; WHRN (IntAct/BioGRID) [PMID 32296183]; WNK1 (HPRD) [PMID 17289029]; XAB2 (HPRD) [PMID 17289029].
GPSM2 is in a complex with GNAI1 (CORUM) [PMID 15537540, 26766442]; INSC (CORUM) [PMID 16458856]; NUMA1 (CORUM) [PMID 15537540]; PARD3 (CORUM) [PMID 16458856]; SAPCD2 (CORUM) [PMID 26766442].